# RETINAL DYSTROPHY

Organism: Homo sapiens
Source: Enrichr library ClinVar 2025
Set type: genes associated with a disease
Resource: https://www.ncbi.nlm.nih.gov/clinvar/

Genes (252):
PDE6C, CNGB1, CDH15, MKKS, SEMA6B, PROM1, ALMS1, CWC27, MYO7A, LRP5, PRPH2, IDH3A, PRCD, PRPS1L1, SCAPER, CTNNA1, MED12, ADGRV1, ABCC6, SLC7A14, WFS1, NR2E3, REEP6, COL9A1, CFH,
RD3, CSPP1, ZNF260, ZNF513, POMGNT1, BBS5, IFT81, PEX7, GNPTG, PDE6G, PCARE, RGS9BP, RCBTB1, CERKL, BBS1, TOPORS, CYP4V2, TIMP3, WDR19, FAM161A, TMEM216, RPGRIP1, ESPN, AIPL1, WHRN,
KIAA1549, SCLT1, COL18A1, MMACHC, ABCA4, GNB3, RPE65, USP45, TUBGCP6, PDE6A, CEP290, TEAD3, CIB2, DHDDS, KIZ, SEMA4A, CFAP418, KLHL7, KCNJ13, POC5, HARS1, CABP4, PCDH15, TRNT1, CDH23,
ARL2BP, PEX6, TUB, DYNC2H1, IDH3B, DNAJC30, C1QTNF5, USH1C, GUCA1B, CNGB3, ACO2, IFT140, NEK2, C3, SPATA7, LRP2, ROM1, GNAT2, JAG1, KIF11, RGL4, KCNV2, PAX2, NRL, NBAS,
IMPG2, DNM1L, CLRN1, TMEM237, INVS, RB1, BBS4, NPHP3, CC2D2A, PRPF3, EXOSC2, NMNAT1, EYS, OTX2, CEP78, CA4, NEUROD1, TTPA, CDHR1, DYNC2I2, ATP5ME, POC1B, NYX, RLBP1, TRPM1,
AGBL5, ARL3, RP9, PITPNM3, ZFYVE26, PANK2, IMPDH1, CACNA2D4, GUCA1ANB-GUCA1A, ELOVL4, RIMS1, RDH5, BBS2, MAPRE2, CEP164, CRX, TULP1, RBP3, TAC4, HGSNAT, IMPG1, COL2A1, CACNA1F, EMC1, SAMD11,
ITM2B, NPHP4, ARL6, GUCY2D, ADAMTS18, PDE6B, PCYT1A, CAPN5, RBP4, YME1L1, RNF7, OFD1, FZD4, OSBPL8, SGPP2, FLVCR1, MKS1, COL11A1, RPGR, OAT, NDP, CCT2, SNRNP200, PNPLA6, CRB1,
RP1L1, IFT74, ALPK1, KIAA0586, TRIM32, GNAT1, CLN3, TSPAN12, MPZ, BEST1, USH2A, PDZD7, NUDT19, ARHGEF18, CNGA1, AHR, PHYH, TTC21B, NPHP1, VCAN, PRPF8, MVK, RAX2, RDH12, RPGRIP1L,
CLCC1, PROS1, HMX1, AP5Z1, ADIPOR1, PRPF4, USH1G, LAMA1, EFEMP1, LRAT, ABHD12, CDKL5, ALPK3, ACBD5, MFSD8, GPR179, DRAM2, BBS12, TTLL10, PRDM13, FSCN2, RHOD, LCA5, INPP5E, MERTK,
ZFPM1, GRM6, BBS7, IQCB1, CFAP410, ADGRA3, SPG7, TTC8, CNNM4, AHI1, GRK1, TREX1, UBR2, DHX38, PRPF31, IFT172, FTH1, ZNF423, ASRGL1, BBS9, PRPF6, DDI2, SLC24A1, CNGA3, DTHD1,
BBS10, CEP250
